# ribonuclease P activity

Organism: Gallus gallus
Source: Gene Ontology annotations
Aspect: molecular function
Evidence codes: IBA biological aspect of ancestor; IEA electronic annotation

Catalysis of the endonucleolytic cleavage of RNA, removing 5' extra nucleotides from tRNA precursor.

Genes annotated directly (6):
- RPP38 (ribonuclease P/MRP subunit p38): contributes to, IBA; IEA
- RNaseP_nuc: enables, IEA
- POP1 (POP1 homolog, ribonuclease P/MRP subunit): contributes to, IBA; IEA
- PRORP (protein only RNase P catalytic subunit): enables, IEA; IBA
- POP4 (POP4 homolog, ribonuclease P/MRP subunit): contributes to, IEA
- RPP25 (ribonuclease P/MRP subunit p25): contributes to, IEA

Complexes and other annotated entities (3):
- lncRNA (ENSGALG00010014529.1): enables, IEA
- long non-coding RNA NONGGAT008824.2: enables, IEA
- non-coding RNA: enables, IEA

Identifier: GO:0004526
Synonyms: RNase P; tRNA 5' leader endonuclease activity
Parent terms: is a tRNA-specific ribonuclease activity; is a RNA endonuclease activity producing 5'-phosphomonoesters, hydrolytic mechanism
